# EW3 neuron

Organism: Drosophila melanogaster
Source: Alliance of Genome Resources curated wild-type expression

Larval corozonergic interneuron that develops from the third GMC in the NB7-3 lineage (GMC 7-3c) (Novotny et al., 2002). There is one of these cells per hemisegment from T2 to A7 (Novotny et al., 2002).

Genes expressed here (4):
- Crz (Corazonin): (embryonic stage 17, immunohistochemistry) PMID:15593370; (embryonic stage 17, immunohistochemistry) PMID:12874131
- eg (eagle): (embryonic stage 16, in situ reporter) PMID:12874131; (embryonic stage 16, in situ reporter) PMID:9216994; 6 more
- en (engrailed): (embryonic stage 17, immunohistochemistry) PMID:9425141
- zfh2 (Zn finger homeodomain 2): (embryonic stage 15, immunohistochemistry) PMID:12874131; (embryonic stage 17, immunohistochemistry) PMID:12874131; 3 more

Identifier: FBbt:00001585
Synonyms: larval VNC corazonin neuron; larval VNC CRZ neuron
Parent terms: is a larval EW neuron; is a larval corazonin neuron
